Organism: Homo sapiens
Source: DisGeNET, all sources
Class: Neoplastic Process

Score 0.3 or more (4):
TP53 HRAS KIT CD274

Score 0.1 to 0.3 (3):
PTEN, AKT1, CHEK2

Score below 0.1, mostly text-mined (24):
AKT2, BCL2, BCL2L1, BRAF, DTX1, EGFR, ERCC1, EWSR1, KRT7, LGALS1, LMO1, NOTCH1, PCNA, POMC, RPL22, RRM1, SST, TAL1, TOP2A, TYMS, OLIG2, SCLY, NDE1, PTCRA

Disease: Thymus Neoplasms
UMLS: C3714644
